# CONTRACTILE RING

Organism: Homo sapiens
Source: Enrichr library COMPARTMENTS Experimental 2025
Set type: proteins located in a subcellular compartment
Resource: https://compartments.jensenlab.org/Search

Genes (115):
- ZNF83 (zinc finger protein 83)
- FRYL (FRY like transcription coactivator)
- CTTNBP2 (cortactin binding protein 2)
- TRIM45 (tripartite motif containing 45)
- METTL9 (methyltransferase 9, His-X-His N1(pi)-histidine)
- RPL6 (ribosomal protein L6)
- LBX2 (ladybird homeobox 2)
- LACC1 (laccase domain multifunctional purine nucleosidase 1)
- PTGFRN (prostaglandin F2 receptor inhibitor)
- LPIN3 (lipin 3)
- SP4 (Sp4 transcription factor)
- PCIF1 (phosphorylated CTD interacting factor 1)
- VLDLR (very low density lipoprotein receptor)
- LINS1 (lines homolog 1)
- EMC1 (ER membrane protein complex subunit 1)
- NOL9 (nucleolar protein 9)
- B4GALNT4 (beta-1,4-N-acetyl-galactosaminyltransferase 4)
- QSOX1 (quiescin sulfhydryl oxidase 1)
- AZIN2 (antizyme inhibitor 2)
- ZNF302 (zinc finger protein 302)
- CHMP5 (charged multivesicular body protein 5)
- ERI2 (ERI1 exoribonuclease family member 2)
- SCAF1 (SR-related CTD associated factor 1)
- KIAA1143 (KIAA1143)
- SIN3A (SIN3 transcription regulator family member A)
- ARHGAP39 (Rho GTPase activating protein 39)
- RORA (RAR related orphan receptor A)
- TMEM237 (transmembrane protein 237)
- MRRF (mitochondrial ribosome recycling factor)
- DESI2 (desumoylating isopeptidase 2)
- CCSAP (centriole, cilia and spindle associated protein)
- PARP8 (poly(ADP-ribose) polymerase family member 8)
- PGAP6 (post-GPI attachment to proteins 6)
- CDC42 (cell division cycle 42)
- NPTN (neuroplastin)
- SLC16A1 (solute carrier family 16 member 1)
- SNRNP25 (small nuclear ribonucleoprotein U11/U12 subunit 25)
- KCTD1 (potassium channel tetramerization domain containing 1)
- AIDA (axin interactor, dorsalization associated)
- DNAJC28 (DnaJ heat shock protein family (Hsp40) member C28)
- RBM18 (RNA binding motif protein 18)
- COASY (Coenzyme A synthase)
- BIRC5 (baculoviral IAP repeat containing 5)
- CELF2 (CUGBP Elav-like family member 2)
- PPL (periplakin)
- PROM1 (prominin 1)
- SLC29A4 (solute carrier family 29 member 4)
- CDC7 (cell division cycle 7)
- ZNF567 (zinc finger protein 567)
- BCL3 (BCL3 transcription coactivator)
- PAH (phenylalanine hydroxylase)
- TIRAP (TIR domain containing adaptor protein)
- IQCB1 (IQ motif containing B1)
- TDP2 (tyrosyl-DNA phosphodiesterase 2)
- LYRM1 (LYR motif containing 1)
- CEP131 (centrosomal protein 131)
- LRRC34 (leucine rich repeat containing 34)
- JADE1 (jade family PHD finger 1)
- CRACDL (CRACD like)
- FBXO38 (F-box protein 38)
- GDPD3 (glycerophosphodiester phosphodiesterase domain containing 3)
- ADAMTS19 (ADAM metallopeptidase with thrombospondin type 1 motif 19)
- KRR1 (KRR1 small subunit processome component)
- NINL (ninein like)
- IGFN1 (immunoglobulin like and fibronectin type III domain containing 1)
- RAB11FIP3 (RAB11 family interacting protein 3)
- IST1 (IST1 factor associated with ESCRT-III)
- HMCN1 (hemicentin 1)
- CYSRT1 (cysteine rich tail 1)
- CDCA8 (cell division cycle associated 8)
- ZBTB18 (zinc finger and BTB domain containing 18)
- SRP14 (signal recognition particle 14)
- KMT2E (lysine methyltransferase 2E (inactive))
- RABIF (RAB interacting factor)
- SCN3B (sodium voltage-gated channel beta subunit 3)
- MAPK8IP3 (mitogen-activated protein kinase 8 interacting protein 3)
- PRKCI (protein kinase C iota)
- LARP6 (La ribonucleoprotein 6, translational regulator)
- MEGF6 (multiple EGF like domains 6)
- THAP11 (THAP domain containing 11)
- ZBED5 (zinc finger BED-type containing 5)
- RFXANK (regulatory factor X associated ankyrin containing protein)
- ITFG2 (integrin alpha FG-GAP repeat containing 2)
- ETS1 (ETS proto-oncogene 1, transcription factor)
- IL32 (interleukin 32)
- PSMA3 (proteasome 20S subunit alpha 3)
- FIGNL1 (fidgetin like 1)
- KLK6 (kallikrein related peptidase 6)
- ESRRA (estrogen related receptor alpha)
- MTCL1 (microtubule crosslinking factor 1)
- IQGAP1 (IQ motif containing GTPase activating protein 1)
- RNF220 (ring finger protein 220)
- N4BP1 (NEDD4 binding protein 1)
- DZIP1L (DAZ interacting zinc finger protein 1 like)
- CISH (cytokine inducible SH2 containing protein)
- UFSP2 (UFM1 specific peptidase 2)
- MED9 (mediator complex subunit 9)
- TMEM117 (transmembrane protein 117)
- NEK2 (NIMA related kinase 2)
- GNL3 (G protein nucleolar 3)
- RBM20 (RNA binding motif protein 20)
- PLEKHA4 (pleckstrin homology domain containing A4)
- CAMKV (CaM kinase like vesicle associated)
- FAN1 (FANCD2 and FANCI associated nuclease 1)
- TMEFF2 (transmembrane protein with EGF like and two follistatin like domains 2)
- PPP1R13L (protein phosphatase 1 regulatory subunit 13 like)
- CFAP53 (cilia and flagella associated protein 53)
- CCDC66 (coiled-coil domain containing 66)
- THOC1 (THO complex subunit 1)
- DVL3 (dishevelled segment polarity protein 3)
- DNAJC8 (DnaJ heat shock protein family (Hsp40) member C8)
- DTNBP1 (dystrobrevin binding protein 1)
- XPA (XPA, DNA damage recognition and repair factor)
- CNFN (cornifelin)
- RSBN1 (round spermatid basic protein 1)
